Mastocytosis, Systemic
Homo sapiens, DisGeNET, all sources

UMLS: C0221013
Class: Neoplastic Process

Score 0.3 or more (2):
- KIT (KIT proto-oncogene, receptor tyrosine kinase)
- HMOX1 (heme oxygenase 1)

Score 0.1 to 0.3 (5):
- FLT3 (fms related receptor tyrosine kinase 3)
- IL2RA (interleukin 2 receptor subunit alpha)
- ISG20 (interferon stimulated exonuclease gene 20)
- PDGFRA (platelet derived growth factor receptor alpha)
- FIP1L1 (factor interacting with PAPOLA and CPSF1)

Score below 0.1, mostly text-mined (87):
TNFRSF8 TET2 CD34 JAK2 STAT5A STAT5B RUNX1 FGFR1 ASXL1 CBL ENPP3 BCL2 RUNX1T1 CD52 FCER2 FH IL13 NRAS SMPD1 U2AF1 ISM1 H19 CLEC4D AKT1 BRAF
BTF3P11 CALR CBFB CD2 TNFSF8 CD33 CD38 CD40LG CD44 CD47 CDA CEL CLU EPO MTOR HDC IFNA1 IFNA13 IGHE IL3 IL3RA IL5 IL6 IL9 MCL1
KITLG MITF MYH11 NELL2 NGF NOS1 NOS2 NTRK1 TNFRSF11B OSM PDGFRB PLK1 PRKG2 MAP2K7 PTPN6 PTPRC CLEC11A CCL2 SRSF2 SMN1 SMN2 TLR3 NR0B2 CASK TNFSF11
NRP2 CEBPZ PARK7 BRD4 CHIC2 SETD2 CD274 ETNK1 KIDINS220 SIRPA LIN28B LOC102724594
